Disease: Schaaf-Yang syndrome
Species: Rattus norvegicus
Database: Rat Genome Database disease ontology annotations
Description: A syndrome characterized by delayed psychomotor development, impaired intellectual development, hypotonia, and behavioral abnormalities that has material basis in heterozygous mutation in the maternally imprinted gene MAGEL2 on chromosome 15q11.2.
Identifier: DOID:0111715
Synonyms: Chitayat-Hall syndrome; distal arthrogryposis with hypopituitarism, mental retardation, and facial anomalies; MAGEL2-related condition; MAGEL2-related Prader-Willi-like syndrome; MAGEL2-related PWLS; Prader-Willi-like syndrome
Parent terms: is a distal arthrogryposis; is a intellectual disability; is a Prader-Willi syndrome; is a Craniofacial Abnormalities; is a hypopituitarism
Evidence codes: ISO sequence orthology

Genes annotated directly (2):
- Cyfip1 (cytoplasmic FMR1 interacting protein 1): ISO PMID:17435464
- Magel2 (MAGE family member L2): ISO from OMIM; ISO from ClinVar PMID:24076603
